negative regulation of cytokine production involved in immune response
Mus musculus, Gene Ontology annotations

Any process that stops, prevents, or reduces the frequency, rate, or extent of cytokine production contributing to an immune response.

Identifier: GO:0002719
Synonyms: down-regulation of cytokine production during immune response
Parent terms: is a negative regulation of cytokine production; is a negative regulation of production of molecular mediator of immune response; is a regulation of cytokine production involved in immune response
Regulates: negatively regulates cytokine production involved in immune response
Child terms with annotated genes: negative regulation of T cell cytokine production (8); negative regulation of natural killer cell cytokine production (1); negative regulation of dendritic cell cytokine production (2); negative regulation of macrophage cytokine production (5); negative regulation of mast cell cytokine production (2)
Aspect: biological process
Evidence codes: IDA direct assay; IEA electronic annotation; ISO sequence orthology

Genes annotated directly (1):
- Angpt1 (angiopoietin 1): acts upstream of or within, IDA PMID:20060382

Genes annotated directly: involved in, IEA; ISO (4):
Apoa1, Apoa2, Il10, Tnf

Further genes annotated to more specific terms (18):
- Arg1 (arginase, liver)
- Bcl6 (B cell leukemia/lymphoma 6)
- Bst2 (bone marrow stromal cell antigen 2)
- Cd96 (CD96 antigen)
- Cuedc2 (CUE domain containing 2)
- Foxp3 (forkhead box P3)
- Hfe (homeostatic iron regulator)
- Hmox1 (heme oxygenase 1)
- Ifnb1 (interferon beta 1, fibroblast)
- Irak3 (interleukin-1 receptor-associated kinase 3)
- Jak3 (Janus kinase 3)
- Slamf1 (signaling lymphocytic activation molecule family member 1)
- Smad7 (SMAD family member 7)
- Tbx21 (T-box 21)
- Tgfb1 (transforming growth factor, beta 1)
- Tgfb2 (transforming growth factor, beta 2)
- Tgfb3 (transforming growth factor, beta 3)
- Vsir (V-set immunoregulatory receptor)
